Organism: Homo sapiens
Source: Alliance of Genome Resources disease annotations
Evidence codes: IAGP association of genotype and phenotype

Associated genes (1):
- ARF1 (ARF GTPase 1): implicated, IAGP

Disease: periventricular nodular heterotopia 8
A periventricular nodular heterotopia characterized by abnormal neuronal migration during brain development, resulting in delayed psychomotor development that has material basis in heterozygous mutation in the ARF1 gene on chromosome 1q42.
Identifier: DOID:0061245
Synonyms: ARF1-RELATED +A174:D174CONDITION; ARF1-RELATED DISORDER; PVNH8
Parent terms: is a periventricular nodular heterotopia; is a autosomal recessive disease
